TRAPPC10 (Homo sapiens): relations recorded in curated interaction databases

TRAPPC10 interacts with AATK (IntAct/BioGRID) [PMID 35384245]; ADGRB1 (BioGRID) [PMID 33961781]; ADI1 (BioGRID) [PMID 33961781]; AMOTL2 (IntAct/BioGRID) [PMID 24255178]; APBA1 (BioGRID) [PMID 33961781]; APEX1 (BioGRID) [PMID 28986522]; ATG9A (BioGRID) [PMID 34369648]; BCL2L14 (IntAct/BioGRID) [PMID 26186194, 28514442, 30833792, 33961781]; BHLHA15 (BioGRID) [PMID 33961781]; BTBD1 (IntAct/BioGRID) [PMID 28514442, 33961781]; CABS1 (IntAct/BioGRID) [PMID 26186194, 28514442, 33961781]; CAD (DIP) [PMID 11805826]; CCDC102B (IntAct/BioGRID) [PMID 28514442]; CGA (BioGRID) [PMID 33961781]; CRTAC1 (IntAct/BioGRID) [PMID 28514442, 33961781]; DISC1 (IntAct) [PMID 31413325]; DMTN (BioGRID) [PMID 26186194]; EGFR (IntAct/BioGRID) [PMID 35384245]; ERP44 (BioGRID) [PMID 35831314]; EZR (IntAct/BioGRID) [PMID 29568061]; FASN (DIP) [PMID 11805826]; FGFR1 (IntAct/BioGRID) [PMID 35384245]; GATA2 (IntAct/BioGRID) [PMID 28514442, 33961781]; GLB1 (IntAct/BioGRID) [PMID 28514442, 33961781]; GPD2 (IntAct/BioGRID) [PMID 26186194, 28514442, 33961781].
TRAPPC10 interacts with GRAMD1B (IntAct/BioGRID) [PMID 28514442, 33961781]; HNF1A (BIND) [PMID 14988562]; HOXB6 (BioGRID) [PMID 33961781]; HUNK (BioGRID) [PMID 33961781]; IFITM3 (BioGRID) [PMID 34709727]; KANK4 (IntAct/BioGRID) [PMID 28514442, 33961781]; KCNQ3 (BioGRID) [PMID 33961781]; KIF14 (BioGRID) [PMID 31586073]; LGALS3BP (IntAct/BioGRID) [PMID 28514442, 33961781]; MB21D2 (IntAct/BioGRID) [PMID 27173435]; MID1IP1 (BioGRID) [PMID 33961781]; NOTCH1 (IntAct/BioGRID) [PMID 23022380]; NUDCD1 (IntAct) [PMID 29021621]; PDLIM7 (IntAct/BioGRID) [PMID 27173435]; PLEKHA4 (BioGRID) [PMID 31091453]; PTGR3 (IntAct/BioGRID) [PMID 28514442, 33961781]; RAB11A (IntAct/BioGRID) [PMID 29568061, 34079125]; RAB30 (IntAct/BioGRID) [PMID 28514442, 33961781]; RAB3IL1 (IntAct/BioGRID) [PMID 27173435]; RAB3IP (IntAct/BioGRID) [PMID 21273506, 27173435]; RAB43 (BioGRID) [PMID 33961781]; RC3H2 (BioGRID) [PMID 30209976]; RDX (BioGRID) [PMID 22939629]; RUFY4 (BioGRID) [PMID 33961781]; SART1 (BioGRID) [PMID 33961781].
TRAPPC10 interacts with SCYL3 (BioGRID) [PMID 33961781]; SLC31A1 (BioGRID) [PMID 33961781]; STMN4 (IntAct/BioGRID) [PMID 28514442, 33961781]; STX6 (BioGRID) [PMID 34079125]; TBC1D14 (IntAct/BioGRID) [PMID 28514442, 33961781]; TESMIN (BioGRID) [PMID 33961781]; TGOLN2 (IntAct/BioGRID) [PMID 29568061]; TMEM102 (IntAct/BioGRID) [PMID 27173435]; TRAPPC1 (IntAct/DIP/BioGRID) [PMID 11805826, 21525244, 27173435, 28514442, 33961781, 35271311]; TRAPPC11 (DIP) [PMID 11805826]; TRAPPC12 (DIP/BioGRID) [PMID 11805826, 21525244]; TRAPPC13 (DIP) [PMID 11805826]; TRAPPC2 (IntAct/DIP/BioGRID) [PMID 11805826, 21273506, 21525244, 28514442, 33961781, 35271311]; TRAPPC2B (IntAct/DIP/BioGRID) [PMID 11805826, 21525244, 28514442, 33961781, 35271311]; TRAPPC2L (IntAct/BioGRID) [PMID 21525244, 27173435, 33961781]; TRAPPC3 (IntAct/DIP/BioGRID) [PMID 11805826, 21273506, 27173435, 35831314]; TRAPPC3L (BioGRID) [PMID 21525244]; TRAPPC4 (IntAct/DIP/BioGRID) [PMID 11805826, 21273506, 21525244, 27173435]; TRAPPC5 (IntAct/BioGRID) [PMID 21525244, 28514442, 33961781]; TRAPPC6A (DIP/BioGRID) [PMID 11805826, 21525244]; TRAPPC6B (BioGRID) [PMID 21525244]; TRAPPC8 (DIP/BioGRID) [PMID 11805826, 21525244]; TRAPPC9 (IntAct/BioGRID) [PMID 21273506, 21525244, 27173435, 35831314]; TRIM25 (BioGRID) [PMID 29117863]; TRIM67 (BioGRID) [PMID 36215168].
TRAPPC10 interacts with VIRMA (BioGRID) [PMID 29507755]; YAP1 (BioGRID) [PMID 27684187]; YWHAB (IntAct/BioGRID) [PMID 28514442, 33961781]; YWHAG (IntAct/BioGRID) [PMID 28514442, 33961781]; YWHAH (IntAct/BioGRID) [PMID 28514442, 33961781]; ZNF252P-AS1 (BioGRID) [PMID 33961781].
TRAPPC10 is in a complex with TRAPPC1 (IntAct/CORUM) [PMID 14681455, 21525244, 24917561, 27066478]; TRAPPC11 (CORUM) [PMID 21525244]; TRAPPC12 (CORUM) [PMID 21525244]; TRAPPC13 (IntAct) [PMID 14681455, 24917561, 27066478]; TRAPPC2 (IntAct/CORUM) [PMID 14681455, 21525244, 24917561, 27066478]; TRAPPC2B (IntAct) [PMID 14681455, 24917561, 27066478]; TRAPPC2L (IntAct/CORUM) [PMID 14681455, 21525244, 24917561, 27066478]; TRAPPC3 (IntAct/CORUM) [PMID 14681455, 21525244, 24917561, 27066478]; TRAPPC3L (CORUM) [PMID 21525244]; TRAPPC4 (IntAct/CORUM) [PMID 14681455, 21525244, 24917561, 27066478]; TRAPPC5 (IntAct/CORUM) [PMID 14681455, 21525244, 24917561, 27066478]; TRAPPC6A (CORUM) [PMID 21525244]; TRAPPC6B (IntAct/CORUM) [PMID 14681455, 21525244, 24917561, 27066478]; TRAPPC8 (CORUM) [PMID 21525244]; TRAPPC9 (IntAct/CORUM) [PMID 14681455, 21525244, 24917561, 27066478].